GO term: lamin filament
Species: Macaca mulatta
Database: Gene Ontology annotations
Description: Any of a group of intermediate-filament proteins that form the fibrous matrix on the inner surface of the nuclear envelope. They are classified as lamins A, B and C.
Identifier: GO:0005638
Synonyms: type V intermediate filament
Parent terms: is a intermediate filament; part of nuclear lamina
Aspect: cellular component
Evidence codes: IBA biological aspect of ancestor; IEA electronic annotation

Genes annotated directly (5):
- NARF (nuclear prelamin A recognition factor): is active in, IBA | located in, IEA
- LMNTD2 (lamin tail domain containing 2): is active in, IBA
- LMNB1 (lamin B1): located in, IEA
- EIF6 (eukaryotic translation initiation factor 6): located in, IEA
- LMNA (lamin A/C): located in, IEA
